# GOBP_GROWTH

Organism: Homo sapiens
Source: MSigDB 2026.2.Hs, GO biological process

growth

Members (637):
KIF14, FLRT3, TMEM97, GSK3B, TCHP, SFRP1, LRP4, STK11, MYL2, ACVR1C, CD38, PRICKLE1, TRIM32, MCUB, PTPRS, LATS1, ABHD17A, EIF4G2, PLAA, TGFB1, FZD9, TAF9B, NRG1, ALOX15B, SSNA1,
MIR873, MT1G, MYF6, HYAL2, ST8SIA2, SLC9A6, PAPPA2, CPNE1, MIR590, NKD1, AGR2, ADIPOR1, TSPYL2, NRCAM, MAP1B, PUM2, SLC23A2, RPS6KA3, VGLL4, INSR, GLI1, FOXP1, GOLGA4, EXTL3, SYT1,
ESR2, IGFBPL1, ADAM10, BCL2, LATS2, ACACB, HOXA11, DAG1, SLC44A4, JADE1, MSX1, PPT1, NPR1, TWF2, SOX17, CDK11B, PTPRJ, MDK, MAP2K5, SIPA1, SLIT3, PPP3CA, HDGFL2, UCN, GATA4,
ACTN3, EBAG9, IMPACT, SPP1, ITSN2, ST7L, SKP1, PPARD, SFN, SYT17, ACSL4, KIF26B, CDKL5, DMD, PPP1R9B, POR, MAP3K13, PABIR1, CXCL16, CCNB1, FLRT1, ATAD3A, HBEGF, H3-3B, EP300,
MINAR1, TGFB2, MUC12, MIR199A1, AKT1, GUCA2B, PTEN, FGF13, IGFBP7, FOXL2, FAM107A, TNFAIP6, CTDP1, VEGFA, RIMS1, SEMA3A, FBP1, BDNF, CYP27B1, SKI, UNC13A, PPP2R3A, ERBB2, MLST8, CAPN3,
HSPA1A, STRA6, AUTS2, SLC6A4, POSTN, BASP1, DMBX1, MSTN, PSRC1, STAT5B, LIN7C, APOE, NOG, BDKRB1, CER1, VIM, SESN1, DIP2B, RBBP7, SOCS6, NPPC, IGFBP1, MAPK1, EDN3, IGF1,
STAT5A, FHL1, MT3, ROS1, CEACAM1, L1CAM, MYCBP2, PTPN12, LGI1, SPHK1, SMARCA2, GHSR, CSNK2A3, CAV3, MIR29B1, TEAD1, CPNE9, NPPB, MIR19B1, ITGA4, DCC, PTGFRN, ACVRL1, EGFR, GDF15,
MYOD1, NUBP1, VPS54, ZNF830, FGFR3, DDX3X, IL2, SOD1, EPHX2, SFRP2, PML, PHB1, BMPR2, NIPBL, TNC, KCNK2, NDRG4, MIR195, CDKN1A, SH3BP4, TBX5, CFL1, SEMA5B, LEPR, GNAS,
SIX1, SORBS2, PTK6, MIR548C, CDK1, DNM2, OSGIN1, AKAP6, LIMK1, SLIT2, ULK2, CREB3, NET1, RASGRP2, BCAR1, SERTAD3, WWC2, PPARA, RASAL2, DUSP6, PAK5, CD36, RARG, DHH, RIMS2,
NCBP1, PIM1, MEF2C, NPPA, TMEM196, RASAL1, SMARCA4, NRN1, TGFBR1, AGTR2, EXOSC9, HPN, GHRHR, H3-5, TMEM182, TP73, WFDC1, BRAT1, IL17RA, SERTAD2, CISH, S100A8, ING4, TBX2, ING5,
ZC3H12D, KAT7, WDR11, DCUN1D3, USP9X, MACF1, IL9, ARMC10, SLC9A1, DDX49, SEMA3G, FTO, SMURF1, S100B, SMO, MMP14, MIR200B, FBLN5, KMT2D, FGF10, TSC22D4, XBP1, MAPKAP1, CPQ, SEMA4D,
OSTN, PLS1, BAP1, IP6K2, MT1H, CRLF3, MT1X, SMAD3, DIPK2A, MAG, ZFYVE27, SH3PXD2B, CDK11A, MT1M, DISC1, CTDSPL2, CDKL3, SLC39A12, SYT3, BIN3, NPR2, ING1, C9orf72, RGMA, TMPRSS4,
RB1, CLDN18, BRCA1, CHRNA1, GNG4, EREG, GAP43, LARGE1, OSGIN2, RTN4R, TRPC5, LIN7B, ADAM15, FGF1, DSCAM, INS, SLC25A33, LAMTOR2, DCAF1, SOX15, MIR208A, SYT4, MAP2, MESP1, CAPRIN2,
GJA1, PROX1, NPY, BLTP1, SESN2, RNF157, MTPN, RBPJ, ENO1, CDC42, ITCH, BSG, GH1, CLSTN3, ASCL3, EPHA7, GSK3A, CCN3, MFSD2A, RAB21, DCAF13, IGFBP5, PPIB, EGLN2, MT1A,
GDI1, DCBLD2, MIR24-1, EFHC2, CD9, CIB1, NRP2, DNAJB2, FGFR2, PPM1F, CYFIP1, MAD2L2, TMEM108, MIR25, SOX9, IL17RB, PPP2CA, SHTN1, FRZB, LIN7A, URI1, RGS4, PAK1, S100A9, MBD5,
DUSP10, GAS1, SPHK2, ERBB4, PTCH2, DLL1, FGF7, KIAA0319, NINJ1, PAFAH1B1, ZNF639, NDRG3, KLK6, MT1F, CDKN2D, IGF2, NACA, COBL, SALL1, COX8A, CACNG7, ZFPM2, EDN1, PDLIM5, STC1,
ADAM17, BTG1, PSMD10, COL3A1, ABL1, LHX1, KAZALD1, EVC, CDKN2AIP, GHRL, BMPR1A, EIF4G1, WASF1, MIR23A, PPP3CB, EIF2AK4, MIR204, ARHGAP4, CEP43, YY1, ALCAM, STIL, GDF2, CD81, EXOSC2,
BMP10, MT1E, NRN1L, BCL6, ARHGEF11, CLASP2, SCGB3A1, TBX20, CGRRF1, NOTCH1, CDH1, AGT, MAPT, XIRP1, DDR2, ZP3, BLOC1S6, CDH2, TEC, CYFIP2, MUSTN1, PTN, ADNP, FGF2, MEAF6,
MIR199B, PRDM11, FBXO45, GLI2, ISLR, MIR1-1, ZPR1, LRP12, ARIH2, PLXNA4, MEG3, CHRND, DCUN1D5, TOMM70, SEMA6C, SPOCK1, KIF26A, MEIS1, ENPP1, PLCB1, NR5A2, CPNE6, SIX4, CDKN2C, HRG,
SMAD4, PLEC, TP53, LAMTOR1, ANXA1, RPS6KA1, OGFR, DCLK1, ARMC12, INHBA, CCAR2, ULK1, PRSS2, WT1, PSAP, BCL11A, MUL1, TSKU, AGRN, PTCH1, TRAF3IP2, EDNRA, SDCBP, PRKCQ, NLGN4X,
DAB2, BNIPL, LEP, MT1B, OLFM1, POU4F2, P2RX5, TAOK2, RERG, KLHL22, DERL2, AVP, VIL1, NAIF1, YAP1, MIR509-1, EFNA5, RBP4, LINC01134, SUPV3L1, MEGF8, PRKN, RTN4, PPP2R1A, LLPH,
SMAD7, PAK4, APOD, NME6, BBS2, TNN, MIR222, WFS1, SNX32, RGS2, NRP1, CRYAB, CTTN, EDN2, EZR, MYOZ1, RUFY3, RPTOR, AKIRIN1, WWC1, TRPV2, NTN1, DACT3, PRKG1, DNPH1,
DCSTAMP, EXOSC4, NEDD4L, CDKN2A, ADCY10, PDZD11, MUSK, AVPR1A, ANAPC2, JUP, AMH, CDK5, HSPA1B, SH3GL2, SEMA5A, IER3IP1, EYS, FES, RACK1, SOCS2, NINJ2, MTOR, PLXNA3, PRR5, CSNK2A1,
EPPK1, RICTOR, SELENON, SEMA3F, STK3, WWC3, SLIT1, CXCL12, TRIM46, SEMA6D, CRK, CYBA, KRAS, RUNX1, HEMK2, APP, GHRH, SYT2, CFLAR, APOA5, S1PR1, MIR19A, BST2, G6PD, ADPRHL1,
ATF2, SIN3A, CDHR2, INO80, NLGN3, HYAL1, ACVR1B, NBN, CAMK2D, CHPT1, CPNE5, LTBP4, ISLR2, MT2A, HNF4A, IL17B, TGFBR3, CTNNB1, KDF1, GHR, AGTR1, KRT17, RFTN1, CDKN1B, H3-3A,
RNF6, CCDC85B, CPNE8, TP53TG5, BMP4, SEMA7A, SPAAR, WNT7B, BMPR1B, EI24, NRG3, MYMX

Exact source: GO:0040007
